Cell type: Immature endothelial cell, Subcutaneous adipose tissue
Species: Homo sapiens
Database: CellMarker 2.0
Cell Ontology: CL:0000115
Papers: Adipogenic potential of adipose stem cell subpopulations. Plastic and reconstructive surgery 2011 (PMID 21572381)
Tissue: Subcutaneous adipose tissue
Condition: normal

Marker genes (2):
- CD34 (CD34 molecule): experiment (PMID 21572381)
- PECAM1 (platelet and endothelial cell adhesion molecule 1): reported as CD31; experiment (PMID 21572381)
